Organism: Danio rerio
Source: ZFIN single-gene phenotypes, by affected structure or process
Aspect: zebrafish anatomy

Genes whose perturbation gives this phenotype (3):
- smo (smoothened, frizzled class receptor): (aplastic) smo<b641/b641> ZDB-PUB-090511-18
- hdac1 (histone deacetylase 1): (absent) hdac1<nl18/nl18> ZDB-PUB-190516-21
- myh11a: (myosin complex morphology) WT + MO1-myh11a ZDB-PUB-050510-3

Further genes annotated to more specific terms (4):
- tpcn1 (two pore segment channel 1)
- mir145 (microRNA 145)
- tp53 (tumor protein p53)
- foxc1a (forkhead box C1a)

Phenotype: smooth muscle
A non-striated muscle that is composed of spindle-shaped cells.  Smooth muscle usually is organized into sheets that line cavitated organs.
Identifier: ZFA:0005274
Parent terms: is a muscle
Child terms with annotated genes: smooth muscle cell (4)
